# positive regulation of protein localization to Cajal body

Organism: Homo sapiens
Source: Gene Ontology annotations
Aspect: biological process
Evidence codes: HMP high-throughput mutant phenotype; IDA direct assay

Any process that activates or increases the frequency, rate or extent of protein localization to Cajal body.

Genes annotated directly (10):
- CCT5 (chaperonin containing TCP1 subunit 5): involved in, HMP (has input WRAP53; causally upstream of positive regulation of telomere maintenance via telomerase) PMID:25467444
- TCP1 (t-complex 1): involved in, HMP (has input WRAP53; causally upstream of positive regulation of telomere maintenance via telomerase) PMID:25467444
- MEPCE (methylphosphate capping enzyme): involved in, IDA PMID:28254838
- CCT2 (chaperonin containing TCP1 subunit 2): involved in, HMP (has input WRAP53; causally upstream of positive regulation of telomere maintenance via telomerase) PMID:25467444
- LARP7 (La ribonucleoprotein 7, transcriptional regulator): involved in, IDA PMID:28254838
- CCT7 (chaperonin containing TCP1 subunit 7): involved in, HMP (has input WRAP53; causally upstream of positive regulation of telomere maintenance via telomerase) PMID:25467444
- CCT3 (chaperonin containing TCP1 subunit 3): involved in, HMP (has input WRAP53; causally upstream of positive regulation of telomere maintenance via telomerase) PMID:25467444
- CCT6A (chaperonin containing TCP1 subunit 6A): involved in, HMP (has input WRAP53; causally upstream of positive regulation of telomere maintenance via telomerase) PMID:25467444
- CCT8 (chaperonin containing TCP1 subunit 8): involved in, HMP (has input WRAP53; causally upstream of positive regulation of telomere maintenance via telomerase) PMID:25467444
- CCT4 (chaperonin containing TCP1 subunit 4): involved in, HMP (has input WRAP53; causally upstream of positive regulation of telomere maintenance via telomerase) PMID:25467444

Identifier: GO:1904871
Synonyms: positive regulation of protein localisation in Cajal body; positive regulation of protein localisation to Cajal body; positive regulation of protein localization in Cajal body; up regulation of protein localisation in Cajal body; up regulation of protein localisation to Cajal body; up regulation of protein localization in Cajal body
Parent terms: is a positive regulation of protein localization to nucleus; is a regulation of protein localization to Cajal body
Regulates: positively regulates protein localization to Cajal body
